Organism: Xenopus tropicalis
Source: Alliance of Genome Resources disease annotations
Evidence codes: IEA electronic annotation

Associated genes (1):
- itgb6 (integrin subunit beta 6): implicated via orthology, IEA based on ITGB6 (Hsa)

Disease: amelogenesis imperfecta type 1H
An amelogenesis imperfecta that has material basis in homozygous or compound heterozygous mutation in the integrin beta-6 gene (ITGB6) on chromosome 2q24.
Identifier: DOID:0110064
Synonyms: AI1H; amelogenesis imperfecta type IH; ITGB6-related condition
Parent terms: is a autosomal recessive disease; is a amelogenesis imperfecta
